Organism: Homo sapiens
Source: Harmonizome dataset Pathway Commons Protein-Protein Interactions
Set type: interacting protein
Association: protein-protein associations from low-throughput or high-throughput protein-protein interaction data
Measurement: association by data aggregation

Genes (7):
- APP (amyloid beta precursor protein)
- HLA-DRB4 (major histocompatibility complex, class II, DR beta 4)
- NEDD8 (NEDD8 ubiquitin like modifier)
- SUMO1 (small ubiquitin like modifier 1)
- TDO2 (tryptophan 2,3-dioxygenase)
- UBC (ubiquitin C)
- WDR4 (WDR4 tRNA N7-guanosine methyltransferase non-catalytic subunit)

Gene list: ASMTL
acetylserotonin O-methyltransferase-like. The protein encoded by this gene has an N-terminus that is similar to the multicopy associated filamentation (maf) protein of Bacillus subtilis and to orfE of Escherichia coli, while the C-terminus is similar to N-acetylserotonin O-methyltransferase. This gene is located in the pseudoautosomal region 1 (PAR1) of X and Y chromosomes. Three transcript variants encoding different isoforms have been found for this gene. [provided by RefSeq, Mar 2010] (NCBI Entrez Gene Database, 8623)
Link: http://www.ncbi.nlm.nih.gov/gene/8623
